Organism: Homo sapiens
Source: SMPDB, Enrichment Map gene sets

Genes (21):
- ACACA (acetyl-CoA carboxylase alpha)
- ACAT1 (acetyl-CoA acetyltransferase 1)
- ACOT12 (acyl-CoA thioesterase 12)
- ACSS2 (acyl-CoA synthetase short chain family member 2)
- ACYP1 (acylphosphatase 1)
- AKR1B1 (aldo-keto reductase family 1 member B)
- ALDH2 (aldehyde dehydrogenase 2 family member)
- DLAT (dihydrolipoamide S-acetyltransferase)
- DLD (dihydrolipoamide dehydrogenase)
- GLO1 (glyoxalase I)
- GRHPR (glyoxylate and hydroxypyruvate reductase)
- HAGH (hydroxyacylglutathione hydrolase)
- LDHA (lactate dehydrogenase A)
- LDHD (lactate dehydrogenase D)
- MDH1 (malate dehydrogenase 1)
- ME1 (malic enzyme 1)
- PC (pyruvate carboxylase)
- PCK1 (phosphoenolpyruvate carboxykinase 1)
- PDHA1 (pyruvate dehydrogenase E1 subunit alpha 1)
- PDHB (pyruvate dehydrogenase E1 subunit beta)
- PKLR (pyruvate kinase L/R)

Pathway: Pyruvate Decarboxylase E1 Component Deficiency (PDHE1 Deficiency)
Identifier: SMP0000334
